dynactin binding
Canis lupus familiaris, Gene Ontology annotations

Binding to a dynactin complex; a large protein complex that activates dynein-based motor activity.

Identifier: GO:0034452
Parent terms: is a cytoskeletal protein binding
Aspect: molecular function
Evidence codes: IBA biological aspect of ancestor; IEA electronic annotation

Genes annotated directly (2):
- BICD1 (BICD cargo adaptor 1): enables, IBA; IEA
- SNX6 (sorting nexin 6): enables, IBA; IEA

Genes annotated directly: enables, IEA (8):
HOOK3, RUFY4, HTT, SPTBN5, GSK3B, SNX5, BICD2, A0A8I3MDY7
